nucleotide-activated protein kinase complex
Dictyostelium discoideum, Gene Ontology annotations

A protein complex that possesses nucleotide-dependent protein kinase activity. The nucleotide can be AMP (in S. pombe and human) or ADP (in S. cerevisiae).

Identifier: GO:0031588
Parent terms: is a intracellular protein-containing complex; is a protein kinase complex
Aspect: cellular component
Evidence codes: IBA biological aspect of ancestor

Genes annotated directly (2):
- prkab (AMP-activated protein kinase beta subunit): part of, IBA
- prkag (AMP-activated protein kinase gamma subunit): part of, IBA
